# PBMC-L2-CD4+ Naive T

Organism: Homo sapiens
Source: Enrichr library Azimuth 2023
Set type: marker genes of a cell type
Resource: https://azimuth.hubmapconsortium.org/

Genes (9):
- CCR7 (C-C motif chemokine receptor 7)
- CD4 (CD4 molecule)
- FHIT (fragile histidine triad diadenosine triphosphatase)
- IL7R (interleukin 7 receptor)
- LDHB (lactate dehydrogenase B)
- LEF1 (lymphoid enhancer binding factor 1)
- MAL (mal, T cell differentiation protein (MAL blood group))
- NOSIP (nitric oxide synthase interacting protein)
- PIK3IP1 (phosphoinositide-3-kinase interacting protein 1)
